Organism: Homo sapiens
Source: miEAA, miRBase Seed family mature

microRNAs (1):
hsa-miR-711

microRNA set: GGACCCA
